Gene set: sodium ion homeostasis
Species: Danio rerio
Database: FishEnrichr library Phenotype GeneRIF
Set type: genes linked to the term through PubMed papers that mention both

Genes (13):
192346, agt, ap1b1, atp1a1a.1, atp6v1aa, cldnb, edn1, ednraa, gcm2, prl, pth1a, slc12a10.2, slc9a3.2
